# toxin resistance: decreased

Organism: Candida albicans SC5314
Source: Candida Genome Database phenotype annotations

The level of resistance to toxins, poisonous compounds that are produced by cells or organisms.

Genes whose perturbation gives this phenotype (8):
- DUR3 (Dur3p): null, homozygous diploid, classical genetics, human salivary histatin 5 PMID:22033918
- FLU1 (Flu1p): null, homozygous diploid, classical genetics, human salivary histatin 5 PMID:23380720
- SSD1 (mRNA-binding translational repressor): null, homozygous diploid, classical genetics, human salivary histatin 5 PMID:18515753
- SSK1 (mitogen-activated protein kinase kinase kinase): null, homozygous diploid, classical genetics, human defensin-1, HNP-1 PMID:15664927
- TOK1 (Tok1p): null, homozygous diploid, classical genetics, human salivary histatin 5 PMID:12761106
- UEC1 (Uec1p): null, homozygous diploid, classical genetics, human neutrophil defensin-1, h-beta-D-2, RP-1, RP-11, and RP PMID:19700637
- VPS51 (Vps51p): null, homozygous diploid, classical genetics, human beta-defensin 2 PMID:19700637
- YCK2 (serine/threonine protein kinase): null, homozygous diploid, classical genetics, human beta-defensin 2 PMID:19700637
